Therapeutic Target Database, successful target

Drugs by highest clinical status
Approved: Metformin (activator)
Phase 2: PF-05175157 (inhibitor)
Discontinued in Phase 3: Axokine (inhibitor)
Investigative: QLT-091382 (inhibitor); 2-[4-(2,4-Dichlorophenoxy)Phenoxy]Propanoic Acid (inhibitor); Soraphen A (inhibitor); CP-640186 (inhibitor); A-80040 (inhibitor); AC-8632 (inhibitor)

Function: Catalyzes the ATP-dependent carboxylation of acetyl-CoA to malonyl-CoA. Carries out three functions: biotin carboxyl carrier protein, biotin carboxylase and carboxyltransferase. Involved in inhibition of fatty acid and glucose oxidation and enhancement of fat storage. May play a role in regulation of mitochondrial fatty acid oxidation through malonyl- CoA-dependent inhibition of carnitine palmitoyltransferase 1.
EC number: EC 6.4.1.2
Class: Carbon-carbon ligase
Synonyms: Acetyl-Coenzyme A carboxylase beta; Acetyl CoA carboxylase beta; ACCbeta; ACC2; ACC-beta; ACACB
Gene: ACACB
Target: Acetyl-CoA carboxylase 2 (ACACB)
